Relations of Homo sapiens JAKMIP3 in MSigDB transcription factor motif sets, through Pathway Commons

JAKMIP3 has its expression controlled by ITGAL; REPIN1; VDR.